WAY-296618
Homo sapiens, Probes & Drugs

Targets (5):
- RAB9A (RAB9A, member RAS oncogene family): biochemical pActivity 5.85
- KDM4E (lysine demethylase 4E): biochemical pActivity 5.45
- SMN1 (survival of motor neuron 1, telomeric): biochemical pActivity 4.75
- NPC1 (NPC intracellular cholesterol transporter 1): biochemical pActivity 5.6
- IMPA1 (inositol monophosphatase 1): biochemical pActivity 4.55
